congenital myasthenic syndrome 4A
Caenorhabditis elegans, Alliance of Genome Resources disease annotations

A congenital myasthenic syndrome characterized by postsynaptic neuromuscular junction defects, early-onset progressive muscle weakness, and prolonged opening and activity of the acetylcholine receptor channel that has material basis in heterozygous or rarely biallelic mutation in the CHRNE gene on chromosome 17p13.

Identifier: DOID:0110678
Synonyms: CMS1A1; CMS4A; CMS Ia1; congenital myasthenic syndrome 4A, slow-channel; Congenital Myasthenic Syndrome Type Ia1; congenital myasthenic syndrometype Ia1
Parent terms: is a autosomal dominant disease; is a autosomal recessive disease; is a congenital myasthenic syndrome 4
Evidence codes: IEA electronic annotation

Associated genes (1):
- acr-3 (Acetylcholine receptor subunit beta-type acr-3): implicated via orthology, IEA based on CHRNE (Hsa), Chrne (Mmu)
